Organism: Mus musculus
Source: MSigDB 2026.2.Mm, GO biological process

Members (8):
Slc38a1, Slc38a2, Slc38a3, Slc38a4, Slc38a5, Slc38a7, Slc38a9, Slc6a15

Gene list: GOBP_ASPARAGINE_TRANSPORT
asparagine transport
Exact source: GO:0006867
